PMC8763401-elife-68832-supp1.xlsx-S4-Function - Less Gene - Better IR INSR
Homo sapiens, Enrichr library Rummagene kinases

Study: PMC8763401
Set type: gene sets mined from supplementary tables of open-access papers
Resource: https://rummagene.com/

Genes (41):
RARA, PSMB8, PLAU, RPTOR, EPHA2, MGLL, ABCC4, SMAD3, HNF4A, CSNK1A1, PRKCB, PIP4K2C, CDK5, EHMT2, PSMA8, MAPK8, TARDBP, YES1, KEAP1, FUS, PPARD, CDK7, SMARCA4, NEK2, LRRK2,
PIK3CA, FYN, DYRK1A, FGFR3, PRKCQ, ROCK2, RORC, ABCC3, HIPK1, IL1B, ATP5F1A, IFNB1, PIK3C2A, MLLT3, RHOA, PSIP1
